Organism: Saccharomyces cerevisiae S288C
Source: Gene Ontology annotations
Aspect: molecular function
Evidence codes: IDA direct assay; IEA electronic annotation

Genes annotated directly (2):
- ACS1 (acetate--CoA ligase 1): enables, IDA (has input L-cysteine; has input acetate; has output N-acyl-L-amino acid) PMID:18305111; IEA
- ACS2 (acetate--CoA ligase ACS2): enables, IDA PMID:18305111; IEA

Further genes annotated to more specific terms (4):
- AIM22 (putative lipoate--protein ligase)
- DPH6 (diphthine--ammonia ligase)
- GLN1 (glutamate--ammonia ligase)
- RRT2 (diphthamide synthase)

GO term: acid-ammonia (or amide) ligase activity
Catalysis of the ligation of an acid to ammonia (NH4+) or an amide via a carbon-nitrogen bond, with the concomitant hydrolysis of the diphosphate bond in ATP or a similar triphosphate.
Identifier: GO:0016880
Synonyms: amide synthase activity
Parent terms: is a ligase activity, forming carbon-nitrogen bonds
Child terms with annotated genes: ammonia ligase activity (1); lipoate-protein ligase activity (1); diphthine-ammonia ligase activity (2)
